GO term: general transcription initiation factor activity
Species: Mus musculus
Database: Gene Ontology annotations
Description: A molecular function required for core promoter activity that mediates the assembly of the RNA polymerase holoenzyme at promoter DNA to form the pre-initiation complex (PIC). General transcription factors (GTFs) bind to and open promoter DNA, initiate RNA synthesis and stimulate the escape of the polymerase from the promoter. Not all subunits of the general transcription factor are necessarily present at all promoters to initiate transcription. GTFs act at each promoter, although the exact subunit composition at individual promoters may vary.
Identifier: GO:0140223
Synonyms: basal transcription factor activity; general transcription factor activity; GTF activity
Parent terms: is a molecular_function
Child terms with annotated genes: RNA polymerase III general transcription initiation factor activity (10); RNA polymerase I general transcription initiation factor activity (5); RNA polymerase II general transcription initiation factor activity (37)
Aspect: molecular function
Evidence codes: IBA biological aspect of ancestor; IEA electronic annotation

Genes annotated directly (2):
- Tbpl1 (TATA box binding protein-like 1): enables, IBA
- Dr1 (down-regulator of transcription 1): enables, IEA

Further genes annotated to more specific terms (46):
Ubtf, Brf2, Foxa2, Taf6, Snapc5, Gtf2h2, Gtf2f2, Snapc4, Taf6l, Gtf2e2, Brf1, Gtf2e1, Rrn3, Taf7, Gtf3c2, Gtf3a, Gtf3c5, Gtf2a1, Taf4b, Gtf3c1, Taf1c, Prrx1, Snapc2, Gtf2f1, Drap1,
Gtf2a2, Taf10, Taf12, Gtf2h4, Taf9b, Prrx2, Tbp, Gtf3c4, Gtf2b, Taf7l, Gtf2h3, Tbpl2, Taf2, Ubtfl1, Taf4, Taf1, Taf9, Taf11, Gtf3c6, Ccnh, Taf5
